Organism: Gallus gallus
Source: Gene Ontology annotations
Aspect: biological process
Evidence codes: IDA direct assay; IEA electronic annotation

Genes annotated directly (1):
- ACTN2 (actinin alpha 2): involved in, IDA PMID:12356918; IEA

GO term: microspike assembly
Formation of a microspike, a dynamic, actin-rich projection extending from the surface of a migrating animal cell.
Identifier: GO:0030035
Synonyms: microspike biosynthesis; microspike formation
Parent terms: is a plasma membrane bounded cell projection assembly
